Gene list: TG(18:0/20:4(5Z,8Z,11Z,14Z)/18:3(9Z,12Z,15Z))
Species: Homo sapiens
Database: Harmonizome dataset HMDB Metabolites of Enzymes
Link: http://www.hmdb.ca/metabolites/HMDB45201
Set type: metabolite
Association: protein-metabolite associations by manual literature curation
Measurement: association by literature curation

Genes (34):
- CEL (carboxyl ester lipase)
- PNPLA3 (patatin like domain 3, 1-acylglycerol-3-phosphate O-acyltransferase)
- DGAT2 (diacylglycerol O-acyltransferase 2)
- MOGAT2 (monoacylglycerol O-acyltransferase 2)
- MOGAT1 (monoacylglycerol O-acyltransferase 1)
- MOGAT3 (monoacylglycerol O-acyltransferase 3)
- LIPA (lipase A, lysosomal acid type)
- CPT1A (carnitine palmitoyltransferase 1A)
- LIPF (lipase F, gastric type)
- CETP (cholesteryl ester transfer protein)
- PLB1 (phospholipase B1)
- APOC3 (apolipoprotein C3)
- LIPG (lipase G, endothelial type)
- CPT1B (carnitine palmitoyltransferase 1B)
- APOE (apolipoprotein E)
- CES1 (carboxylesterase 1)
- CPT2 (carnitine palmitoyltransferase 2)
- PNLIP (pancreatic lipase)
- P4HB (prolyl 4-hydroxylase subunit beta)
- LIPE (lipase E, hormone sensitive type)
- DGAT1 (diacylglycerol O-acyltransferase 1)
- APOA4 (apolipoprotein A4)
- SLC27A1 (solute carrier family 27 member 1)
- PNLIPRP1 (pancreatic lipase related protein 1)
- LPL (lipoprotein lipase)
- MTTP (microsomal triglyceride transfer protein)
- MGLL (monoglyceride lipase)
- APOB (apolipoprotein B)
- PNLIPRP2 (pancreatic lipase related protein 2 (gene/pseudogene))
- PNPLA4 (patatin like domain 4, phospholipase and triacylglycerol lipase)
- APOA1 (apolipoprotein A1)
- LIPC (lipase C, hepatic type)
- APOA5 (apolipoprotein A5)
- CD36 (CD36 molecule (CD36 blood group))
